phosphatidylglycerol catabolic process
Macaca mulatta, Gene Ontology annotations

The chemical reactions and pathways resulting in the breakdown of phosphatidylglycerols, any of a class of glycerophospholipids in which the phosphatidyl group is esterified to the hydroxyl group of glycerol.

Identifier: GO:0034478
Synonyms: phosphatidylglycerol breakdown; phosphatidylglycerol catabolism; phosphatidylglycerol degradation
Parent terms: is a phosphatidylglycerol metabolic process; is a glycerophospholipid catabolic process
Aspect: biological process
Evidence codes: IEA electronic annotation

Genes annotated directly (1):
- PLA2G4A (phospholipase A2 group IVA): involved in, IEA
